small GTPase binding
Bos taurus, Gene Ontology annotations

Binding to a small monomeric GTPase.

Identifier: GO:0031267
Parent terms: is a GTPase binding
Aspect: molecular function
Evidence codes: IBA biological aspect of ancestor; IDA direct assay; IEA electronic annotation; ISS sequence or structural similarity

Genes annotated directly (5):
- CYFIP1 (cytoplasmic FMR1 interacting protein 1): contributes to, IEA | enables, IDA PMID:9417078; IEA
- NCKAP1 (NCK associated protein 1): contributes to, IEA
- PKN1 (protein kinase N1): enables, IEA; ISS
- SGSM3 (small G protein signaling modulator 3): enables, ISS; IEA
- WDR44 (WD repeat domain 44): enables, ISS; IEA

Genes annotated directly: enables, IEA (149):
- A0A3Q1NGJ3
- ABCA1 (ATP binding cassette subfamily A member 1)
- ACAP2 (ArfGAP with coiled-coil, ankyrin repeat and PH domains 2)
- ANKRD27 (ankyrin repeat domain 27)
- AP1G1 (adaptor related protein complex 1 subunit gamma 1)
- AP3M1 (adaptor related protein complex 3 subunit mu 1)
- ARHGAP44 (Rho GTPase activating protein 44)
- ARHGEF16 (Rho guanine nucleotide exchange factor 16)
- ARHGEF2 (Rho/Rac guanine nucleotide exchange factor 2)
- BICD1 (BICD cargo adaptor 1)
- BICD2 (BICD cargo adaptor 2)
- BICDL2 (BICD family like cargo adaptor 2)
- CDC42SE1 (CDC42 small effector 1)
- CDC42SE2 (CDC42 small effector 2)
- CHM (CHM Rab escort protein)
- CHML (CHM like Rab escort protein)
- CIB1 (calcium and integrin binding 1)
- CSE1L (chromosome segregation 1 like)
- CYFIP2 (cytoplasmic FMR1 interacting protein 2)
- CYRIA (CYFIP related Rac1 interactor A)
- CYRIB (CYFIP related Rac1 interactor B)
- DAAM1 (dishevelled associated activator of morphogenesis 1)
- DAAM2 (dishevelled associated activator of morphogenesis 2)
- DENND1A (DENN domain containing 1A)
- DENND1B (DENN domain containing 1B)
- DENND5A (DENN domain containing 5A)
- DEPDC5 (DEP domain containing 5, GATOR1 subcomplex subunit)
- DGKI (diacylglycerol kinase iota)
- DIAPH1 (diaphanous related formin 1)
- DIAPH2 (diaphanous related formin 2)
- DIAPH3 (diaphanous related formin 3)
- DNM1L (dynamin 1 like)
- DOCK10 (dedicator of cytokinesis 10)
- DRC4 (dynein regulatory complex subunit 4)
- DVL2 (dishevelled segment polarity protein 2)
- ECT2 (epithelial cell transforming 2)
- EHD1 (EH domain containing 1)
- EPS8 (EGFR pathway substrate 8, signaling adaptor)
- EVI5 (ecotropic viral integration site 5)
- EVI5L (ecotropic viral integration site 5 like)
- EXOC2 (exocyst complex component 2)
- EXOC5 (exocyst complex component 5)
- EXOC8 (exocyst complex component 8)
- F6QEG6
- FGD1 (FYVE, RhoGEF and PH domain containing 1)
- FMNL1 (formin like 1)
- FMNL2 (formin like 2)
- FMNL3 (formin like 3)
- GARRE1 (granule associated Rac and RHOG effector 1)
- GGA3 (golgi associated, gamma adaptin ear containing, ARF binding protein 3)
- GOLGA5 (golgin A5)
- HPS4 (HPS4 biogenesis of lysosomal organelles complex 3 subunit 2)
- HPS6 (HPS6 biogenesis of lysosomal organelles complex 2 subunit 3)
- IFT20 (intraflagellar transport 20)
- INF2 (inverted formin 2)
- IPO11 (importin 11)
- IPO13 (importin 13)
- IPO4 (importin 4)
- IPO5 (importin 5)
- IPO7 (importin 7)
- IPO8 (importin 8)
- IPO9 (importin 9)
- IQGAP1 (IQ motif containing GTPase activating protein 1)
- IQGAP2 (IQ motif containing GTPase activating protein 2)
- IQGAP3 (IQ motif containing GTPase activating protein 3)
- KIF3B (kinesin family member 3B)
- KPNB1 (karyopherin subunit beta 1)
- LRRK2 (leucine rich repeat kinase 2)
- MAPKAP1 (MAPK associated protein 1)
- MLPH (melanophilin)
- MTSS2 (MTSS I-BAR domain containing 2)
- MYO5A (myosin VA)
- MYO9B (myosin IXB)
- MYRIP (myosin VIIA and Rab interacting protein)
- NDRG1 (N-myc downstream regulated 1)
- NGFR (nerve growth factor receptor)
- NOXA1 (NADPH oxidase activator 1)
- NXT1 (nuclear transport factor 2 like export factor 1)
- OCRL (OCRL inositol polyphosphate-5-phosphatase)
- PAK2 (p21 (RAC1) activated kinase 2)
- PEX5 (peroxisomal biogenesis factor 5)
- PEX5L (peroxisomal biogenesis factor 5 like)
- PICALM (phosphatidylinositol binding clathrin assembly protein)
- PIH1D2 (PIH1 domain containing 2)
- PKN2 (protein kinase N2)
- PKN3 (protein kinase N3)
- PLCE1 (phospholipase C epsilon 1)
- PRKCH (protein kinase C eta)
- RAB11FIP1 (RAB11 family interacting protein 1)
- RAB11FIP2 (RAB11 family interacting protein 2)
- RAB11FIP4 (RAB11 family interacting protein 4)
- RAB11FIP5 (RAB11 family interacting protein 5)
- RAB34 (RAB34, member RAS oncogene family)
- RAB3GAP1 (RAB3 GTPase activating protein catalytic subunit 1)
- RAB3GAP2 (RAB3 GTPase activating non-catalytic protein subunit 2)
- RAF1 (Raf-1 proto-oncogene, serine/threonine kinase)
- RALBP1 (ralA binding protein 1)
- RANBP10 (RAN binding protein 10)
- RANBP17 (RAN binding protein 17)
- RANBP2 (RAN binding protein 2)
- RAP1A (RAP1A, member of RAS oncogene family)
- RAPGEF6 (Rap guanine nucleotide exchange factor 6)
- RASGRP3 (RAS guanyl releasing protein 3)
- RASSF1 (Ras association domain family member 1)
- RCC1 (regulator of chromosome condensation 1)
- RCC2 (regulator of chromosome condensation 2)
- RHOBTB3 (Rho related BTB domain containing 3)
- RIMS1 (regulating synaptic membrane exocytosis 1)
- RIMS2 (regulating synaptic membrane exocytosis 2)
- RIMS3 (regulating synaptic membrane exocytosis 3)
- RIMS4 (regulating synaptic membrane exocytosis 4)
- RNF152 (ring finger protein 152)
- ROCK1 (Rho associated coiled-coil containing protein kinase 1)
- ROCK2 (Rho associated coiled-coil containing protein kinase 2)
- RPH3A (rabphilin 3A)
- RPH3AL (rabphilin 3A like (without C2 domains))
- RPTOR (regulatory associated protein of MTOR complex 1)
- RTKN (rhotekin)
- RUSC2 (RUN and SH3 domain containing 2)
- SH3BP4 (SH3 domain binding protein 4)
- SIKE1 (suppressor of IKBKE 1)
- SORL1 (sortilin related receptor 1)
- SRGAP1 (SLIT-ROBO Rho GTPase activating protein 1)
- SRGAP2 (SLIT-ROBO Rho GTPase activating protein 2)
- STRN3 (striatin 3)
- SYTL1 (synaptotagmin like 1)
- SYTL2 (synaptotagmin like 2)
- SYTL3 (synaptotagmin like 3)
- SYTL4 (synaptotagmin like 4)
- SYTL5 (synaptotagmin like 5)
- TBC1D20 (TBC1 domain family member 20)
- TMEM127 (transmembrane protein 127)
- TNFAIP1 (TNF alpha induced protein 1)
- TNPO1 (transportin 1)
- TNPO2 (transportin 2)
- TSC2 (TSC complex subunit 2)
- ULK1 (unc-51 like autophagy activating kinase 1)
- UNC13D (unc-13 homolog D)
- USP6NL (USP6 N-terminal like)
- WAS (WASP actin nucleation promoting factor)
- WHAMM (WASP homolog associated with actin, golgi membranes and microtubules)
- XPO1 (exportin 1)
- XPO4 (exportin 4)
- XPO5 (exportin 5)
- XPO6 (exportin 6)
- XPO7 (exportin 7)
- XPOT (exportin for tRNA)
- YIPF1 (Yip1 domain family member 1)
- YIPF2 (Yip1 domain family member 2)

Genes annotated directly: enables, IBA (19):
- RILPL2 (Rab interacting lysosomal protein like 2)
- CDC42EP5 (CDC42 effector protein 5)
- RINL (Ras and Rab interactor like)
- RABGEF1 (RAB guanine nucleotide exchange factor 1)
- RANGAP1 (Ran GTPase activating protein 1)
- GAPVD1 (GTPase activating protein and VPS9 domains 1)
- RIN1 (Ras and Rab interactor 1)
- MICALL1 (MICAL like 1)
- CDC42EP1 (CDC42 effector protein 1)
- GIT1 (GIT ArfGAP 1)
- CDC42EP4 (CDC42 effector protein 4)
- CCDC186 (coiled-coil domain containing 186)
- RILPL1 (Rab interacting lysosomal protein like 1)
- ALS2CL (ALS2 C-terminal like)
- DOCK3 (dedicator of cytokinesis 3)
- KNTC1 (kinetochore associated 1)
- DOCK1 (dedicator of cytokinesis 1)
- PLEKHG2 (pleckstrin homology and RhoGEF domain containing G2)
- EHBP1L1 (EH domain binding protein 1 like 1)

Genes annotated directly: enables, IBA; IEA (5):
- ALS2 (alsin Rho guanine nucleotide exchange factor ALS2)
- CDC42EP2 (CDC42 effector protein 2)
- DOCK4 (dedicator of cytokinesis 4)
- RABGAP1 (RAB GTPase activating protein 1)
- RILP (Rab interacting lysosomal protein)

Genes annotated directly: enables, IEA; IBA (4):
DENND5B, GGA1, GGA2, RANGRF

Genes annotated directly: enables, ISS (7):
- RAB8A (RAB8A, member RAS oncogene family)
- HACE1 (HECT domain and ankyrin repeat containing E3 ubiquitin protein ligase 1)
- RABGGTB (Rab geranylgeranyltransferase subunit beta)
- ARHGDIB (Rho GDP dissociation inhibitor beta)
- RGP1 (RGP1 homolog, RAB6A GEF complex partner 1)
- RABGGTA (Rab geranylgeranyltransferase subunit alpha)
- NUTF2 (nuclear transport factor 2)
